Organism: Homo sapiens
Source: Enrichr library Jensen TISSUES
Set type: genes or proteins expressed in a tissue or cell type
Resource: http://tissues.jensenlab.org/

Genes (13):
- UTS2 (urotensin 2)
- SREBF2 (sterol regulatory element binding transcription factor 2)
- NCEH1 (neutral cholesterol ester hydrolase 1)
- LINC01228 (long independently transcribed non-coding RNA 1228)
- NFIA-AS1 (NFIA antisense RNA 1)
- LPA (lipoprotein(a))
- SCARF1 (scavenger receptor class F member 1)
- APOBR (apolipoprotein B receptor)
- PLIN3 (perilipin 3)
- AEBP1 (AE binding protein 1)
- SOAT1 (sterol O-acyltransferase 1)
- F3 (coagulation factor III, tissue factor)
- LPL (lipoprotein lipase)

Gene set: Foam_cell
